negative regulation of synaptic vesicle exocytosis (GO:2000301)
Mus musculus, miEAA, GO Annotations indirect mature

microRNAs (17):
mmu-let-7b-5p, mmu-miR-149-5p, mmu-miR-1958, mmu-miR-1983, mmu-miR-2183, mmu-miR-223-3p, mmu-miR-224-5p, mmu-miR-296-3p, mmu-miR-345-3p, mmu-miR-34b-5p, mmu-miR-412-3p, mmu-miR-425-5p, mmu-miR-463-3p, mmu-miR-5116, mmu-miR-703, mmu-miR-758-3p, mmu-miR-9-5p
